TAF1B (TATA-box binding protein associated factor, RNA polymerase I subunit B)
Homo sapiens, RegNetwork

Targets (8):
TBP, MYC, TAF1B, RRN3, TAF1A, TAF1C, TRIM24, TP53
